Organism: Mus musculus
Source: Rat Genome Database disease ontology annotations
Evidence codes: IAGP association of genotype and phenotype; ISO sequence orthology

Genes annotated directly (1):
- Bag5 (BCL2-associated athanogene 5): IAGP from MouseDO; ISO from OMIM; ISO from ClinVar PMID:25741868

Disease: dilated cardiomyopathy 2F
A dilated cardiomyopathy that is characterized by refractory ventricular arrhythmias and severe heart failure and that has material basis in homozygous mutation in the BAG5 gene on chromosome 14q32.
Identifier: DOID:0081162
Synonyms: CMD2F
Parent terms: is a autosomal recessive disease; is a dilated cardiomyopathy
